Organism: Drosophila melanogaster
Source: FlyEnrichr library KEGG 2019
Set type: genes taking part in a curated pathway

Genes (43):
SdhC mAcon1 Scsalpha2 Fum4 Idh3g CG10748 Idh Scsalpha1 Idh3b SdhA CG7024 kdn muc Ogdh Mdh1 Irp-1B CG5214 ScsbetaA CG33791 Mdh2 CG10924 ScsbetaG Pdha Pepck Irp-1A
PCB SdhD Fum2 CG32026 CG10749 CG14740 ATPCL SdhBL SdhCL CG7430 CG3483 Fum3 SdhB Fum1 mAcon2 Idh3a Pdhb SdhAL

Gene set: Citrate cycle (TCA cycle)
